Negative Regulation of Glycogen Metabolic Process (GO:0070874)
Homo sapiens, Enrichr library GO Biological Process 2026

Set type: genes annotated to a Gene Ontology biological process
Resource: http://www.geneontology.org/

Genes (9):
- PASK (PAS domain containing serine/threonine kinase)
- PPP1R3B (protein phosphatase 1 regulatory subunit 3B)
- ENPP1 (ectonucleotide pyrophosphatase/phosphodiesterase 1)
- INS (insulin)
- GSK3A (glycogen synthase kinase 3 alpha)
- SELENOS (selenoprotein S)
- INPP5K (inositol polyphosphate-5-phosphatase K)
- GRB10 (growth factor receptor bound protein 10)
- GSK3B (glycogen synthase kinase 3 beta)
